interferon receptor activity
Bos taurus, Gene Ontology annotations

Combining with an interferon and transmitting the signal from one side of the membrane to the other to initiate a change in cell activity.

Identifier: GO:0004904
Synonyms: IFN receptor activity
Parent terms: is a cytokine receptor activity
Child terms with annotated genes: type I interferon receptor activity (2)
Aspect: molecular function
Evidence codes: IEA electronic annotation

Genes annotated directly (1):
- IFNAR1 (interferon alpha and beta receptor subunit 1): enables, IEA

Further genes annotated to more specific terms (1):
- IFNAR2 (interferon alpha and beta receptor subunit 2)
